RAB33A (Homo sapiens): relations recorded in MSigDB transcription factor motif sets

RAB33A has its expression controlled by AHR; CRX; CUX1; FOXO4; HIF1A; HNF4A; LEF1; MAF; MAZ; MEF2A; MYOD1; PAX4; PAX5; REPIN1; SREBF1; TCF3.